GO term: positive regulation of natural killer cell chemotaxis
Species: Homo sapiens
Database: Gene Ontology annotations
Description: Any process that activates or increases the frequency, rate or extent of natural killer cell chemotaxis.
Identifier: GO:2000503
Parent terms: is a positive regulation of lymphocyte chemotaxis; is a regulation of natural killer cell chemotaxis
Regulates: positively regulates natural killer cell chemotaxis
Aspect: biological process
Evidence codes: IDA direct assay

Genes annotated directly (5):
- CCL7 (C-C motif chemokine ligand 7): involved in, IDA PMID:7545673
- CCL4 (C-C motif chemokine ligand 4): involved in, IDA PMID:7545673
- CCL5 (C-C motif chemokine ligand 5): involved in, IDA PMID:7545673
- XCL1 (X-C motif chemokine ligand 1): involved in, IDA PMID:9029087
- CCL3 (C-C motif chemokine ligand 3): involved in, IDA PMID:7545673
